Paralytic Ectropion
Rattus norvegicus, Rat Genome Database disease ontology annotations

Eversion of the EYELID caused by paralysis of the FACIAL NERVE or palsy from loss of MUSCLE TONUS of the orbicularis oculi.

Identifier: DOID:9006329
Parent terms: is a ectropion; is a facial nerve disease
Evidence codes: ISO sequence orthology

Genes annotated directly (1):
- Pmpca (peptidase, mitochondrial processing subunit alpha): ISO from ClinVar PMID:25741868
